# heat sensitivity: increased

Organism: Nakaseomyces glabratus CBS 138
Source: Candida Genome Database phenotype annotations

Sensitivity to temperatures that are higher than optimal growth temperature.

Genes whose perturbation gives this phenotype (28):
- ADA2 (chromatin-binding transcription regulator ADA2): null, homozygous diploid, classical genetics, 40 deg PMID:29311082
- ALG5 (dolichyl-phosphate beta-glucosyltransferase): null, haploid, large-scale survey, 42 deg PMID:24945925
- ALG6 (dolichyl-P-Glc:Man(9)GlcNAc(2)-PP-dolichol alpha-1,3-glucosyltransferase): null, haploid, large-scale survey, 42 deg PMID:24945925
- BCY1 (cAMP-dependent protein kinase regulatory subunit BCY1): null, haploid, large-scale survey, 42 deg PMID:24945925
- BIG1 (Big1p): null, haploid, large-scale survey, 42 deg PMID:24945925
- CAGL0D02750g: null, haploid, large-scale survey, 42 deg PMID:24945925
- CBK1 (serine/threonine protein kinase CBK1): null, haploid, large-scale survey, 42 deg PMID:24945925
- CDC10 (septin CDC10): null, haploid, large-scale survey, 42 deg PMID:24945925
- CNE1 (calnexin): null, haploid, large-scale survey, 42 deg PMID:24945925
- CWH41 (mannosyl-oligosaccharide glucosidase): null, haploid, large-scale survey, 42 deg PMID:24945925
- ERG6 (sterol 24-C-methyltransferase): null, haploid, classical genetics, 40 deg PMID:36047961
- KRE29 (Smc5-Smc6 complex subunit KRE29): null, haploid, classical genetics PMID:16775745
- KTR2 (mannosyltransferase KTR2): null, haploid, large-scale survey, 42 deg PMID:24945925
- MNN11 (alpha-1,6-mannosyltransferase): null, haploid, classical genetics, elevated temperatures PMID:23720756
- OST3 (dolichyl-diphosphooligosaccharide--protein glycotransferase OST3): null, haploid, large-scale survey, 42 deg PMID:24945925
- PGS1 (CDP-diacylglycerol--glycerol-3-phosphate 3-phosphatidyltransferase): null, haploid, classical genetics, elevated temperatures PMID:18343926
- PKH2 (serine/threonine protein kinase PKH2): null, haploid, large-scale survey, 42 deg PMID:24945925
- POP2 (CCR4-NOT core DEDD family RNase subunit POP2): null, haploid, large-scale survey, 42 deg PMID:24945925
- ROT2 (glucan 1,3-alpha-glucosidase ROT2): null, haploid, large-scale survey, 42 deg PMID:24945925
- RSC3 (Rsc3p): null, haploid, classical genetics, 42 deg PMID:24657903
- RSC30 (Rsc30p): null, haploid, classical genetics, 42 deg PMID:24657903
- SNF5 (Snf5p): null, haploid, large-scale survey, 42 deg PMID:24945925
- SWM1 (Swm1p): null, haploid, large-scale survey, 42 deg PMID:24945925
- SYS1 (Sys1p): null, haploid, large-scale survey, 42 deg PMID:24945925
- TEM1 (Ras family GTPase TEM1): unspecified, haploid, classical genetics, 39 degrees C, temperature sensitive mutant PMID:19552769
- TPK2 (cAMP-dependent protein kinase catalytic subunit TPK2): null, haploid, large-scale survey, 42 deg PMID:24945925
- VPS15 (ubiquitin-binding serine/threonine protein kinase VPS15): null, haploid, classical genetics, 37 deg or 42 deg PMID:25223215
- VPS34 (phosphatidylinositol 3-kinase VPS34): null, haploid, classical genetics, 37 deg or 42 deg PMID:25223215
